glomerulus development (GO:0032835)
Danio rerio, FishEnrichr library GO Biological Process GeneRIF Predicted zscore

Set type: genes predicted for the term from their co-expression with genes already linked to it

Genes (72):
- ahctf1 (AT-hook containing transcription factor 1)
- anln (anillin, actin binding protein)
- ano1a (anoctamin 1, calcium activated chloride channel a)
- aspm (assembly factor for spindle microtubules)
- asz1 (ankyrin repeat, SAM and basic leucine zipper domain containing 1)
- aurka (aurora kinase A)
- buc (bucky ball)
- ca15b (carbonic anhydrase 15b)
- caprin2 (caprin family member 2)
- cdh1 (cadherin 1, type 1, E-cadherin (epithelial))
- cdt1 (chromatin licensing and DNA replication factor 1)
- chd8 (chromodomain helicase DNA binding protein 8)
- creb3l2 (cAMP responsive element binding protein 3 like 2)
- crispld2 (cysteine rich secretory protein LCCL domain containing 2)
- ctnna1 (catenin alpha 1)
- ctsba (cathepsin Ba)
- cul4b (cullin 4B)
- cxcl18b (chemokine (C-X-C motif) ligand 18b)
- disp1 (dispatched RND transporter family member 1)
- dnmt1 (DNA methyltransferase 1)
- dpt (dermatopontin)
- dtl (denticleless E3 ubiquitin protein ligase adapter)
- egr1 (early growth response 1)
- epcam (epithelial cell adhesion molecule)
- fgfr1a (fibroblast growth factor receptor 1a)
- fn1b (fibronectin 1b)
- gas2l3 (growth arrest specific 2 like 3)
- hspa5 (heat shock protein family A (Hsp70) member 5)
- ippk (inositol-pentakisphosphate 2-kinase)
- irag2 (inositol 1,4,5-triphosphate receptor associated 2)
- itpr3 (inositol 1,4,5-trisphosphate receptor, type 3)
- jdp2b (Jun dimerization protein 2b)
- jmjd6 (jumonji domain containing 6, arginine demethylase and lysine hydroxylase)
- kif11 (kinesin family member 11)
- kif7 (kinesin family member 7)
- klf4 (KLF transcription factor 4)
- llgl1 (LLGL scribble cell polarity complex component 1)
- ltbp3 (latent transforming growth factor beta binding protein 3)
- mcu (mitochondrial calcium uniporter)
- micall2a (mical-like 2a)
- micall2b (mical-like 2b)
- mid1ip1l (MID1 interacting protein 1, like)
- mpeg1.1 (macrophage expressed 1, tandem duplicate 1)
- myh9a (myosin, heavy chain 9a, non-muscle)
- mylipa (myosin regulatory light chain interacting protein a)
- ncapd2 (non-SMC condensin I complex, subunit D2)
- ndel1b (nudE neurodevelopment protein 1-like 1b)
- ninl (ninein-like)
- pak4 (p21 protein (Cdc42/Rac)-activated kinase 4)
- pard6gb (par-6 family cell polarity regulator gamma b)
- piwil2 (piwi-like RNA-mediated gene silencing 2)
- plxnb2a.1 (plexin b2a, tandem duplicate 1)
- prdm5 (PR domain containing 5)
- prkci (protein kinase C, iota)
- rab8a (RAB8A, member RAS oncogene family)
- sass6 (SAS-6 centriolar assembly protein)
- sdc4 (syndecan 4)
- slc16a3b (solute carrier family 16 member 3b)
- slc25a25a (solute carrier family 25 member 25a)
- sox19b (SRY-box transcription factor 19b)
- spry4 (sprouty homolog 4 (Drosophila))
- stat3 (signal transducer and activator of transcription 3 (acute-phase response factor))
- stat6 (signal transducer and activator of transcription 6, interleukin-4 induced)
- svep1 (sushi, von Willebrand factor type A, EGF and pentraxin domain containing 1)
- tjp3 (tight junction protein 3)
- tnpo2a (transportin 2a)
- top2a (DNA topoisomerase II alpha)
- tpcn2 (two pore segment channel 2)
- ubr3 (ubiquitin protein ligase E3 component n-recognin 3)
- urb2 (URB2 ribosome biogenesis homolog)
- vegfaa (vascular endothelial growth factor Aa)
- xbp1 (X-box binding protein 1)
